Organism: Homo sapiens
Source: Gene Ontology annotations
Aspect: biological process
Evidence codes: IBA biological aspect of ancestor; IEA electronic annotation; IMP mutant phenotype; ISS sequence or structural similarity

Genes annotated directly (6):
- TRAK2 (trafficking kinesin protein 2): involved in, IBA
- MTM1 (myotubularin 1): involved in, IMP PMID:21135508; IBA; IEA
- TRAK1 (trafficking kinesin protein 1): involved in, IBA
- ATCAY (ATCAY kinesin light chain interacting caytaxin): involved in, ISS; IEA
- MSTO1: involved in, IMP PMID:17349998
- HAP1 (huntingtin associated protein 1): involved in, IBA

Further genes annotated to more specific terms (8):
ARMC1, CLUH, DNM1L, EPCIP, KAT2A, LRRK2, MAPT, PKD1

GO term: mitochondrion distribution
Any process that establishes the spatial arrangement of mitochondria between and within cells.
Identifier: GO:0048311
Synonyms: distribution of mitochondria; mitochondrial distribution
Parent terms: is a mitochondrion localization
Child terms with annotated genes: intracellular distribution of mitochondria (6); mitocytosis (2)
